# regulation of hair follicle development

Organism: Mus musculus
Source: Gene Ontology annotations
Aspect: biological process
Evidence codes: IEA electronic annotation; IMP mutant phenotype; ISO sequence orthology

Any process that modulates the frequency, rate or extent of hair follicle development.

Genes annotated directly (4):
- Pkp3 (plakophilin 3): involved in, IMP PMID:18079750
- Mysm1 (myb-like, SWIRM and MPN domains 1): acts upstream of or within, IMP PMID:24721909
- Hpse (heparanase): involved in, IEA; ISO
- Smad4 (SMAD family member 4): acts upstream of or within, IMP (regulates hair follicle development) PMID:18692037

Further genes annotated to more specific terms (18):
- Cdh3 (cadherin 3)
- Dkk4 (dickkopf WNT signaling pathway inhibitor 4)
- Fermt1 (fermitin family member 1)
- Foxn1 (forkhead box N1)
- Fst (follistatin)
- Gal (galanin and GMAP prepropeptide)
- Gsdma3 (gasdermin A3)
- Inhba (inhibin beta-A)
- Krt17 (keratin 17)
- Msx2 (msh homeobox 2)
- Ngfr (nerve growth factor receptor (TNFR superfamily, member 16))
- Numa1 (nuclear mitotic apparatus protein 1)
- Smo (smoothened, frizzled class receptor)
- Tgfb2 (transforming growth factor, beta 2)
- Tnf (tumor necrosis factor)
- Tradd (TNFRSF1A-associated via death domain)
- Wnt10b (WNT family member 10B)
- Wnt5a (WNT family member 5A)

Identifier: GO:0051797
Parent terms: is a regulation of hair cycle; is a regulation of multicellular organismal development
Regulates: regulates hair follicle development
Child terms with annotated genes: positive regulation of hair follicle development (12); negative regulation of hair follicle development (7)
